Transcription factor: ZNF562 (zinc finger protein 562)
Species: Homo sapiens
Database: ChEA3, ARCHS4 co-expression library
Content: the 300 genes whose expression follows the factor's most closely across public RNA-seq samples

Co-expressed genes (300):
FRK, RPAP2, WDPCP, CCDC125, WTIP, CCDC122, INTU, CFAP69, TMEM212, KIAA1328, SHISA9, FAM228B, ADAM32, MIPOL1, CLN5, ASB3, ADAMTSL3, CYSLTR1, FSIP2, ACOT11, TIGD1, ASTN2, SULT1B1, AKR1B15, ATP9B,
HTN1, FBXO15, GADL1, ODF2L, HNRNPA1P54, PCDHA4, RASEF, SFT2D2, NEDD4, APOL4, MORC4, B4GALNT2, KCNB1, TMEM182, ATXN3, TTC7B, CFAP54, BLOC1S6, ZNF445, MYLK3, ORC4, MPV17L, FAM221A, HELB, MCF2L2,
ZNF670-ZNF695, ZNF471, CCDC169, INO80C, CA5A, TCAF2, KCNV1, SLC35E3, ZNF37A, FGF13, SRD5A1, REXO1L1P, OLA1P3, ZSCAN30, METTL21A, ABCC9, HLA-DQA1, ABCA9, MYORG, RPS6KA5, TPH2, C2CD3, ZNF37BP, TEX9, CYB5R5,
ERVW-1, NXNL2, ZBTB8B, TMEM45A, SPTLC3, ATP10B, SPATA6L, ZNF26, ZNF793, STK33, PEAK1, PARP15, SZT2, ZNF519, GSTO2, KIR3DX1, KPNA5, KYNU, LRRC57, ZNF891, CAPS2, CCDC144A, CNKSR3, CCDC30, CYB5R4,
PKD1L2, AGO3, GALR1, POLR2J3, CYP3A5, CFLAR, AP4S1, EFCAB12, POTEC, GK5, IGFL4, PUS7L, TOGARAM2, TRAPPC3L, DPY19L2P2, ZNF431, TSLIG3C, ZNF506, XRCC2, MTO1, USP8, TMEM192, ZNF780A, ASPA, OPHN1,
NPFFR1, ZNF556, GNRHR2, CYP46A1, EPPIN, ACBD7, KCNE4, HTRA4, ANKRD20A3P, GPR137C, MGAT4C, UNC80, EFCAB6, GRAMD4P3, DMAC2L, LCLAT1, LDHAL6CP, TBC1D8B, RBM28, POU5F2, TOR1AIP2, TCTN1, RILPL1, WHAMMP3, SLC14A2,
SLC27A5, ZNF587, EFHC1, DNAJC10, GLIPR1L2, EYS, ZNF8, PPIAL4G, SFXN2, CFAP92, KLRD1, TCEANC2, ZNF850, SCAND2P, DYNAP, CSPG4P12, DDHD1, PCSK7, L2HGDH, GABPB2, FCRL5, EPB41L4A, TLCD2, SHC4, ZNF774,
OPA3, ZBTB8A, CDKL5, ALPK1, ANKRD20A8P, KIAA2012, TRIM73, XKR9, HERC2P8, CEP43, RILPL2, TTC34, HERC2P5, ALG11, TRIM72, CA5B, SMAD2, FAM227A, MDM4, GTF2IRD2, PGBD4, CCDC90B, PPP5D1P, TCF23, HCAR1,
XPNPEP3, SLC25A16, MBD5, ZNF713, BCAS4, HYKK, ANKLE1, TMC2, RNFT2, NEGR1, EFCAB3, SLC22A25, ZDHHC15, EXOSC6, ZNF383, CMSS1, WFDC1, SLC35A3, ANKRD20A19P, ZNF382, SLC9A4, C5AR2, KIF6, DELEC1, FAM47E,
LHFPL5, RDH16, PCSK5, HLA-L, RAD51D, ZNF280D, PEX26, HINFP, CCDC144BP, ZNF814, UGGT2, PXMP4, CRYBB2P1, PCDHB1, ZBTB37, ANKRD36BP2, SCLY, OPRD1, SACK1F, ZNF264, PDE12, GOSR1, ZNF621, FOXL2NB, GOLGA2P5,
MMS22L, KLF8, ARHGAP28, SHPRH, PATE4, ARL10, SLFN12L, TBC1D32, OR7D2, MORN3, CATSPERG, CECR7, CACNA1A, REV3L, VPS13B, ZNF320, HSD17B2, GSG1, ZNF70, KCNC4, DRC8, NPAP1, GTF2IP7, GEMIN6, AACS,
TRMT9B, FBXO48, NUGGC, TFAP4, TAF8, ZNF480, ARID1B, SPRYD4, ZNF785, NMNAT1, ZNF333, XAF1, MED9, ZNF554, STK3, NOS1, RPP14, ZKSCAN3, ARL17A, FBXL20, METTL2B, MAB21L3, REL, ZNF674, AP1M1
